Gene set: Satiation
Species: Homo sapiens
Database: Harmonizome dataset HuGE Navigator Gene-Phenotype Associations
Set type: phenotype
Association: gene-phenotype associations by automated GWAS curation
Measurement: genetic association by text-mining

Genes (13):
ADRA2A ADRA2C CNR1 CYP2D6 CYP3A4 FAAH FTO GNB3 HTR2C MC4R PPARG SLC6A4 TCF7L2
